# SC-560

Organism: Homo sapiens
Source: DSigDB
Evidence: PubChem bioassay activity

Targets (2):
- CYP2C19 (cytochrome P450 family 2 subfamily C member 19): Potency 7.9433 uM
- CYP1A2 (cytochrome P450 family 1 subfamily A member 2)
